# Mitochondrial genetic disorders

Organism: Homo sapiens
Source: Enrichr library Rare Diseases AutoRIF Gene Lists
Set type: genes associated with a disease
Resource: https://amp.pharm.mssm.edu/geneshot/

Genes (103):
MECP2, NFE2L2, MT-ND1, PRKN, ADH1B, CPT2, TG, LMNA, UCP2, MFN1, SCO2, PTGS2, GJB1, OPA1, TNF, MMAA, AGT, CASP3, MFN2, CASP8, HPRT1, CBLB, SUCLA2, PDC, CD46,
POLE, HTT, ACADS, C19orf12, CA2, COX10, C2, UCP1, ETHE1, KY, PPARGC1A, STAR, GAA, RHO, MPV17, GJB2, FXN, TFAM, PMP22, MADD, BAD, HEBP1, SPG7, ATM, GDAP1,
ABCD1, SDHB, PPOX, APP, SUCLG1, MMUT, TWNK, MT-ATP6, SLC25A13, NDUFV1, HP, TAFAZZIN, BDNF, POLG, SDHA, OPA3, PANK2, FH, PGC, PGD, SOD2, APOE, DNM1L, MTOR, BAX,
REN, ALDH2, CFTR, PTEN, PINK1, ACADVL, PARK7, FAS, DMD, SDHD, SOD1, SURF1, SIRT1, MT-ND6, BCS1L, LRRK2, CLN3, NUCLEOLIN, CYP27A1, SLC26A4, GCDH, WFS1, GFAP, LRPPRC, MPZ,
HFE, MT-ND3, NDUFS4
